CRANIOOSTEOARTHROPATHY
Homo sapiens, DisGeNET, all sources

UMLS: C2678439
Class: Disease or Syndrome

Score 0.3 or more (2):
- HPGD (15-hydroxyprostaglandin dehydrogenase)
- SLCO2A1 (solute carrier organic anion transporter family member 2A1)

Score below 0.1, mostly text-mined (11):
AGER, CAD, CCR7, MOK, S100A9, CCL19, CXCL12, CXCR4, ACSS2, NUDT7, NUDT19
